# lateral part of Med

Organism: Mus musculus
Source: Enrichr library Allen Brain Atlas
Set type: genes expressed above or below the brain average in a brain structure
Resource: http://www.brain-map.org/

Up-regulated or higher (301):
C7ORF55, Rassf4, Arhgef10, Exph5, Trex2, Hmgcll1, Wdr59, Itga9, Zfp36l2, Fbxo5, S100a9, Epm2a, GZMH, Wdr38, Pcyt1a, Stk17b, Riiad1, Vsig10l, Plin3, Tbc1d12, Serpini2, Rlim, Als2, Shisal2b, Pcyox1l,
Lpxn, Mafk, Pstpip2, Mpp3, Cc2d1b, Itgb4, Zik1, Btg1, Lrfn4, Fgf20, Myct1, Slc5a2, OR7A17, Cyth2, Sprr3, Dap, Chrng, Timm8a1, Stard9, ZNF780B, Sh3bgrl, Ankfn1, Ift140, Mutyh, Tmem80,
Nog, Sostdc1, Zup1, Cldn16, Dok3, Smad6, Fmo3, Zbbx, Chpf, Shmt2, S100a13, Kcnj1, Agtr2, Rwdd4a, Nexn, Esrrb, Gli2, Fbxo24, Casp6, Pcolce2, Il7r, Aktip, Slc25a13, Cfap65, Zfp30,
Golim4, Lrrc3c, Slc2a2, Acadsb, Rgs13, Stk24, Itgax, Vwc2, Wdr81, Spatc1, Dbx1, Msh4, C8ORF82, Ptprcap, Tph1, Alg14, Gng13, Slc30a5, Myo6, F5, Cyb5rl, Sftpc, Pard6a, C16ORF54, Klk10,
C9ORF173, Ube2l6, Nfyc, Lpcat2, Dipk1c, Myo1d, Arhgef12, Ttc9c, Spag6, Has3, Cdv3, S100a1, Trim47, Sec31b, Cdkn3, Saxo6, Them5, C1ORF177, Dnase1, Adgrg6, Mtnr1b, C19ORF45, Acr, Bcas1, Gip,
ZNF174, Aasdh, Pom121l2, Acsl4, Irf6, Arhgef19, Higd1b, Chtf18, Fastkd2, Lrat, Zfp592, Ing3, CCDC169-SOHLH2, Or52b4, Gpr183, Rrm2, Mapkbp1, Ube2u, Pank2, Emx2, Ocel1, Casq2, Slc4a5, Nup54, Arhgap5,
Nde1, Pdcd2l, Rccd1, Trim72, Cyp26b1, Polg2, Ccdc42, Nsl1, Pigb, Mocos, ZNF449, Yod1, Elovl1, Dcun1d1, Gtpbp8, Rnh1, Selenop, Sh3tc2, Efs, Prap1, Cmc1, Ctsc, Epha2, Sox13, Selenbp1,
Scml4, Hdhd3, Gpr65, Olfm4, Stk31, CLCA4, Slc10a1, Eogt, Vwce, Fcgbp, Cdx4, Hccs, Dytn, Ndufa1, Wwox, Omd, Plat, Asb17, Nipbl, Hoxb13, Lrrc26, Ffar2, Dach2, C5ORF63, Dcaf10,
Pof1b, Ddo, Ubl4b, Has1, TSSK1B, Foxf1, Pth, Fut9, SIGLEC8, Pyroxd2, Egflam, Eci2, Pgm5, Elmod2, Tatdn3, Pcp2, Glb1l, Arhgap23, Itgb1bp2, Cldn14, Tspan12, Senp8, Clic3, Mob1b, Cdh15,
Pjvk, Wdr44, Eda2r, Rassf6, Pcdhgb2, Pbx1, Kirrel1, Gdpd1, Bphl, Erc1, Ogg1, Sycp2, Kifc3, Spry4, Ugt8a, Smc1a, Sh3bgrl2, Plekha8, Elovl7, Rpain, Rbm3, Msrb3, Il15ra, Fgf18, Erich1,
Cfap70, Dhrs13, C16ORF78, Thbs1, Tmem102, Neurog3, Phex, Slf1, Lrrc1, Clec14a, Pde12, Serpinb9, Esyt3, Large2, Sox11, Cst5, Wwtr1, Tbc1d9, Dydc1, LOC100132146, Ephb2, C19ORF57, Fbxo40, Pygl, Fes,
Uaca, Zp3, Enpp6, Hspbap1, Slc24a5, Zscan10, Pabir2, Spata4, Rbp1, Lypd4, Rpgrip1l, Esrrg, Ppig, Tcf12, Nod1, Mto1, Ccdc34, Qrsl1, Wtap, Timp4, Vgll1, Coxfa4l2, C1ORF158, Mrpl22, Col18a1,
Serpina9

Down-regulated or lower (300):
Aadat, Abhd14b, Acad10, Accs, Ada, Adgrl3, Ahsg, Aimp2, Aldob, Alg3, Alppl2, Anks4b, Anxa13, Ap3b1, Araf, Arf3, Arf6, Arhgef16, Arl4a, Arpc1a, Arr3, Ascl2, Aspn, Astn1, Asxl3,
Atf7, Atp11b, Rad54l, Aurka, Avpr1a, Baz1b, Bcl2l2, Bdnf, Bnip2, Bspry, C11ORF57, C1d, C5ORF42, C5ORF45, C8ORF37, Ca8, Hpca, Cacna1e, Cadm1, Camk2a, Casd1, Cav3, Cbln2, Cbx7, Ccdc117,
Ccn5, Cd163, Cd1d1, Cd86, Cdc14b, Cdc42ep2, Cdh13, Chac2, Chmp4c, Ciao3, Cib2, Cimap1a, Cinp, Clybl, Cmas, Cntnap2, Col22a1, Col25a1, Commd10, Cpne5, Crabp1, Crh, Cryl1, Ctdspl2, Ctsh,
Cwc15, CYP3A5, Dcaf7, Dedd, Dhcr7, Dlx6, Doc2a, Dpagt1, Dpf1, Dph3, Dpp10, Drc4, Dscam, Eddm3b, Eef1b2, Eif3m, Eif4enif1, Enox1, Enpp3, Epcam, Eps8l2, Erc2, Erlin1, Erp27, Erp29,
Erp44, Espl1, Exosc2, Exosc7, F2rl2, Fah, Fam53a, Fancl, Fblim1, Fbxl16, Fbxl19, Fermt1, Fmo1, Fos, Gabrb1, Gabrb3, Gap43, Garnl3, Gast, Gbp7, Gk, Gnb2, Gng2, Gnpat, Gpi1,
Gps1, Grhl1, Gria1, Grik1, Grm7, Gsto2, Gtf3a, Gtf3c2, Gtf3c5, Hnrnpd, Hsf2, Hspa1l, Htr1a, Ifi35, Ifnar1, Igsf8, Il10rb, Il18rap, Il34, Il4, Ilf2, Itga11, Itm2c, Jund, Kcna5,
Kcnb1, Kcnj2, Kcnt2, Kdm4b, Krt7, Krtcap3, Lctl, Lhfpl2, Lipc, Llgl2, Lmo1, Lratd1, Lrrc45, Lsm6, Ly6h, Lypd1, Lypd6, Mab21l2, Med7, Mettl22, Mgst1, Mgat1, Mthfr, Mtif2, Myd88,
Myoz1, Nadsyn1, Nars2, Nck2, Nectin2, Nedd8, Nemp1, Nlgn3, Nme3, Noc2l, Nop56, Npy1r, Nucb2, Nudt16, P3h3, Palm3, Pam, Pcdh1, Pcdh18, Pcdha11, Pcdhga12, Pde4b, Pdia3, Pdlim7, Peli3,
Pkp4, Plac1, Plek2, Plpp2, Plscr1, Polr3f, Ppp2ca, Pprc1, Pqbp1, Prdm9, Prkar2b, Prnd, Prrc2b, Psmd3, Psme1, Pth2r, Ptprn, Ptprt, Pygm, Rasgrp2, Rassf1, Rassf7, Rcc1, Rcc1l, Rcn3,
Retreg2, Ripply3, Rlbp1, Rnase13, Rpl5, Rpl8, Rps19, Rps21, Rxfp3, S100pbp, Sart3, Sds, Scgb3a2, Scn3b, Sec63, Senp7, Sfxn2, Shisa9, Shmt1, Slc24a1, Slc26a5, Slc35a1, Slc47a1, Slc8a1, Sltm,
Smc5, Smpd4, Smurf1, Snrnp70, Add1, Srpx2, Ssh3, Ssr3, Stk32c, Stmn1, Surf6, Svbp, Syt13, Tbce, Tcea1, Tgfb1, Tgfb1i1, Tlr9, Tmem59, Tmem79, Tnfsf13, Trappc5, Trib3, Trpm6, Tspan10,
Ttc14, Ucma, Uhrf1, Ulbp1, Uqcrc1, Usp11, Usp19, Usp29, Utp15, Vip, Vkorc1, Vps11, Vps28, Vps54, Vwa5a, Washc1, Wdr74, Xpo1, Yipf4, Zbtb8b, Zfp42, Zfp786, Zmym3, ZNF7, Zxdc
